mycophenolic acid
Homo sapiens, DSigDB

Evidence: approved drug, PubChem bioassay activity

Targets (15):
- AR (androgen receptor): Potency 0.4065 uM; Potency 0.9099 uM
- CYP1A2 (cytochrome P450 family 1 subfamily A member 2)
- ESR1 (estrogen receptor 1): Ratio Potency (uM) 0.0982521 uM; Potency 0.5117 uM
- IMPDH1 (inosine monophosphate dehydrogenase 1): IC50 0.019 uM; IC50 0.02 uM; IC50 0.032 uM; Ki 0.033 uM
- IMPDH2 (inosine monophosphate dehydrogenase 2): Ki 0.007 uM; Ki 0.01 uM; IC50 0.011 uM; IC50 0.012 uM
- MDM2 (MDM2 proto-oncogene)
- MDM4 (MDM4 regulator of p53)
- PPARG (peroxisome proliferator activated receptor gamma): Potency 0.473 uM
- SMN1 (survival of motor neuron 1, telomeric)
- SMN2 (survival of motor neuron 2, centromeric): Potency 0.3981 uM; Potency 0.5012 uM; Potency 0.631 uM
- SNCA (synuclein alpha): Potency 7.0795 uM
- STK33 (serine/threonine kinase 33)
- TDP1 (tyrosyl-DNA phosphodiesterase 1): Potency 0.0326 uM; Potency 0.1137 uM; Potency 0.1496 uM; Potency 0.1836 uM
- TP53 (tumor protein p53): Ratio Potency (uM) 0.06766 uM; Potency 0.0717 uM
- UGT1A7 (UDP glucuronosyltransferase family 1 member A7): Km 30.0 uM
